Body Weight
Homo sapiens, Harmonizome dataset CTD Gene-Disease Associations

The mass or quantity of heaviness of an individual. It is expressed by units of pounds or kilograms. (Experimental Factor Ontology, EFO_0004338)

Link: http://ctdbase.org/detail.go?type=disease&acc=MESH:D001835
Set type: disease
Association: gene-disease associations by manual literature curation
Measurement: association by literature curation

Genes (14):
PCSK1, GNPDA2, POMC, MC4R, FTO, BDNF, MAP2K5, CDKAL1, HRC, SEC16B, TFAP2B, GP2, KLF9, GIPR
